# DOXAZOSIN MESYLATE

Organism: Homo sapiens
Source: Harmonizome dataset DGIdb Drug Targets 2026
Set type: drug
Association: protein-drug associations by data aggregation and curation
Measurement: association by data aggregation

Genes (9):
ADRA1B, ADRA1D, ADRA1A, ADRA2A, GAA, MTOR, KCNH2, ATAD5, GMNN

Link: https://dgidb.org/results?searchType=drug&searchTerms=DOXAZOSIN MESYLATE
